Organism: Homo sapiens
Source: miEAA, GO Annotations indirect mature

microRNAs (24):
- hsa-miR-204-5p
- hsa-miR-211-5p
- hsa-miR-2467-3p
- hsa-miR-3128
- hsa-miR-3158-5p
- hsa-miR-3667-3p
- hsa-miR-3678-3p
- hsa-miR-4418
- hsa-miR-4643
- hsa-miR-4713-5p
- hsa-miR-4728-5p
- hsa-miR-4755-5p
- hsa-miR-5006-3p
- hsa-miR-5088-3p
- hsa-miR-509-3-5p
- hsa-miR-509-5p
- hsa-miR-623
- hsa-miR-629-3p
- hsa-miR-6734-3p
- hsa-miR-6795-3p
- hsa-miR-6826-3p
- hsa-miR-6867-3p
- hsa-miR-6887-3p
- hsa-miR-8485

microRNA set: negative regulation of lymphocyte chemotaxis (GO:1901624)
